Vibrio phage KVP40: curated Gene Ontology annotations
Source: UniProt-GOA
Evidence codes: ISS sequence or structural similarity

host cell cytoplasm (cellular component, GO:0030430)
- 18 (Tail sheath protein): located in, ISS
